Organism: Homo sapiens
Source: Gene Ontology annotations
Aspect: biological process
Evidence codes: IMP mutant phenotype

Genes annotated directly (1):
- SHISA5 (shisa family member 5): involved in, IMP PMID:37816329

GO term: regulation of COPII vesicle uncoating
Any process that modulates the frequency, rate or extent of COPII vesicle uncoating, the process in which COPII vesicle coat proteins are disassembled, and released.
Identifier: GO:0090111
Parent terms: is a regulation of protein-containing complex disassembly
Regulates: regulates COPII vesicle uncoating
